Organism: Homo sapiens
Source: miEAA, NPInter mature

microRNAs (9):
- hsa-miR-146a-3p
- hsa-miR-146b-5p
- hsa-miR-184
- hsa-miR-186-3p
- hsa-miR-362-5p
- hsa-miR-409-5p
- hsa-miR-500b-5p
- hsa-miR-665
- hsa-miR-7153-5p

microRNA set: NONHSAG014281
